Organism: Mus musculus
Source: Mouse Genome Informatics, Mammalian Phenotype annotations of single-gene genotypes

Genes whose perturbation gives this phenotype (1):
- Slc38a4 (solute carrier family 38, member 4): Slc38a4<em#Smtb>/Slc38a4<+> PMID:31570606

Phenotype: decreased circulating valine level
reduction in the amount per unit of blood of valine (2-amino-3-methylbutanoic acid), a branched-chain essential amino acid that is used in the biosynthesis of proteins, has stimulant activity, and promotes muscle growth and tissue repair
Identifier: MP:0030728
Synonyms: hypovalinaemia; hypovalinemia; reduced circulating valine level
Parent terms: is a decreased circulating amino acid level; is a decreased valine level; is a abnormal circulating valine level
